# GOBP_PEPTIDYL_THREONINE_DEPHOSPHORYLATION

Organism: Mus musculus
Source: MSigDB 2026.2.Mm, GO biological process

peptidyl-threonine dephosphorylation

Members (10):
Dusp1 Dusp18 Dusp5 Pdp1 Pdp2 Ppm1b Ppm1d Ppm1e Ppm1g Ppp2ca

Exact source: GO:0035970
